ICD10:E162
Homo sapiens, DISEASES (Jensen lab), knowledge channel; confidence from 1 to 5

Genes annotated directly: confidence 5, MedlinePlus (9):
- HNF1A (HNF1 homeobox A)
- SLC16A1 (solute carrier family 16 member 1)
- UCP2 (uncoupling protein 2)
- HADH (hydroxyacyl-CoA dehydrogenase)
- ABCC8 (ATP binding cassette subfamily C member 8)
- HNF4A (hepatocyte nuclear factor 4 alpha)
- KCNJ11 (potassium inwardly rectifying channel subfamily J member 11)
- GLUD1 (glutamate dehydrogenase 1)
- GCK (glucokinase)
